Organism: Rattus norvegicus
Source: Rat Genome Database disease ontology annotations
Evidence codes: ISO sequence orthology; ISS sequence or structural similarity

Genes annotated directly (1):
- Hspg2 (heparan sulfate proteoglycan 2): ISO from OMIM; ISO from CTD PMID:11279527; ISO from ClinVar PMID:11279527; 1 more

Disease: Silverman-Handmaker type dyssegmental dysplasia
An osteochondrodysplasia characterized by short-limbed dwarfism, anisospondyly, and neonatal lethality that has material basis in autosomal recessive inheritance of homozygous or compound heterozygous mutation in the gene encoding perlecan (HSPG2) on chromosome 1p36.
Identifier: DOID:0090032
Synonyms: anisospondylic camptomicromelic dwarfism; anisospondylic camptomicromelic dwarfism, Silverman-Handmaker type; DDSH; Dyssegmental dwarfism; Dyssegmental Dwarfism, Silverman-Handmaker Type; dyssegmental dysplasia
Parent terms: is a autosomal recessive disease; is a osteochondrodysplasia; is a Dwarfism
